# Adcy1

Organism: Mus musculus
Source: miEAA, miRTarBase mature

microRNAs (14):
mmu-miR-136-5p mmu-miR-149-5p mmu-miR-181a-5p mmu-miR-187-3p mmu-miR-19b-3p mmu-miR-223-3p mmu-miR-24-3p mmu-miR-26a-5p mmu-miR-3098-3p mmu-miR-346-5p mmu-miR-34b-5p mmu-miR-683 mmu-miR-7b-5p mmu-miR-9-5p
